# SMAD5-AS1

Organism: Homo sapiens
Source: miEAA, NPInter mature

microRNAs (5):
- hsa-miR-135b-5p
- hsa-miR-22-3p
- hsa-miR-211-3p
- hsa-miR-204-3p
- hsa-miR-106a-3p
